Phenotype: gliogenesis
Species: Danio rerio
Database: ZFIN single-gene phenotypes, by affected structure or process
Description: The process that results in the generation of glial cells. This includes the production of glial progenitors and their differentiation into mature glia.
Identifier: GO:0042063
Synonyms: glial cell generation
Parent terms: is a neurogenesis
Child terms with annotated genes: glial cell migration (5); glial cell differentiation (51); glial cell proliferation (3); oligodendrocyte progenitor proliferation (3)
Aspect: biological process

Genes whose perturbation gives this phenotype (2):
- her2 (hairy-related 2): (decreased process quality) TU + MO2-her2 ZDB-PUB-141203-63
- her8a (hairy-related 8a): (disrupted) TU + MO2-her8a ZDB-PUB-110519-34

Further genes annotated to more specific terms (56):
abhd12, adgrg1, adgrg6, ascl1a, bace1, cdc73, col15a1b, disc1, dync1h1, eif2b3, enpp2, erbb3b, etfa, fgf16, fzd8a, gli2b, gpr17, hmgcs1, lamtor4, leo1, lin28ab, lpin1a, ndrg4, nkx2.2a, nlrc3l,
notch3, nrg1, olig2, pard3ab, pes1, pgap3, prdm12b, prnprs3, prpf31, rest, rraga, sec63, slc25a17, slc7a7, smo, sox10, spi1b, sulf1, tuba8l3, unm_t30791, unm_t30846, unm_t30900, unm_t31017, unm_t31018, unm_t31019,
unm_t31090, unm_t31164, unm_t31474, unm_t31476, unm_t31477, vps11
